Organism: Drosophila melanogaster
Source: Gene Ontology annotations
Aspect: molecular function
Evidence codes: IDA direct assay; IEA electronic annotation

Genes annotated directly (1):
- Argp: enables, IDA PMID:23770242; IDA PMID:33372666; IEA

GO term: protein arginine phosphatase activity
Catalysis of the reaction: phospho-L-arginyl-[protein] +H2O = L-arginyl-[protein] + phosphate.
Identifier: GO:0098627
Parent terms: is a phosphoprotein phosphatase activity; is a hydrolase activity, acting on phosphorus-nitrogen bonds
